# Ogt

Organism: Mus musculus
Source: miEAA, miRTarBase mature

microRNAs (4):
- mmu-miR-181a-5p
- mmu-miR-24-3p
- mmu-miR-340-5p
- mmu-miR-34b-5p
